Phenotype: decreased circulating VLDL triglyceride level
Species: Mus musculus
Database: Mouse Genome Informatics, Mammalian Phenotype annotations of single-gene genotypes
Description: lower than average concentration in the blood of very low density lipoprotein, which normally transports triglycerides from the intestine and liver to muscle and adipose tissue
Identifier: MP:0003976
Synonyms: reduced circulating VLDL triglyceride level
Parent terms: is a decreased circulating triglyceride level

Genes whose perturbation gives this phenotype (15):
- Gpam (glycerol-3-phosphate acyltransferase, mitochondrial): Gpam<tm1Rcol>/Gpam<tm1Rcol> PMID:12417724
- Apoe (apolipoprotein E): Apoe<tm2(APOE*3)Mae>/Apoe<tm2(APOE*3)Mae> PMID:10359567
- Sik3 (SIK family kinase 3): Sik3<tm1Htake>/Sik3<tm1Htake> PMID:22662228
- Apoa4 (apolipoprotein A-IV): Apoa4<tm1Bres>/Apoa4<tm1Bres> PMID:9323588
- Ces1d (carboxylesterase 1D): Ces1d<tm1Reli>/Ces1d<tm1Reli> PMID:20197051
- Agrp (agouti related neuropeptide): Agrp<tm1Dgen>/Agrp<tm1Dgen> PMID:23864684
- Mia2 (MIA SH3 domain ER export factor 2): Mia2<cpto>/Mia2<cpto> PMID:21807889
- Pnpla2 (patatin-like phospholipase domain containing 2): Pnpla2<tm1Rze>/Pnpla2<tm1Rze> PMID:16675698
- Angptl8 (angiopoietin-like 8): Angptl8<tm1(KOMP)Vlcg>/Angptl8<tm1(KOMP)Vlcg> PMID:24043787
- Foxo1 (forkhead box O1): Foxo1<tm2.1Dac>/Foxo1<tm2.1Dac> PMID:22055502
- Sirt7 (sirtuin 7): Sirt7<tm1Fwa>/Sirt7<tm1Fwa> PMID:24210820
- Hif1an (hypoxia-inducible factor 1, alpha subunit inhibitor): Hif1an<tm1.2Rsjo>/Hif1an<tm1.2Rsjo> PMID:20399150
- Tm6sf2 (transmembrane 6 superfamily member 2): Tm6sf2<tm1a(KOMP)Wtsi>/Tm6sf2<tm1a(KOMP)Wtsi> PMID:27013658
- Ilrun (inflammation and lipid regulator with UBA-like and NBR1-like domains): Ilrun<tm1a(KOMP)Wtsi>/Ilrun<tm1a(KOMP)Wtsi> PMID:32912065
- Bmal1 (basic helix-loop-helix ARNT like 1): Bmal1<tm1.2Shbi>/Bmal1<tm1.2Shbi> PMID:21966465
